Organism: Caenorhabditis elegans
Source: Alliance of Genome Resources curated wild-type expression

Genes expressed here (2):
- tba-8 (Tubulin alpha-8 chain): (Nematoda Life Stage, RNA in situ) PMID:7581456
- tlk-1 (Protein kinase domain-containing protein;Serine/threonine-protein kinase tousled-like 1): (Nematoda Life Stage, in situ reporter) PMID:30635266

Further genes annotated to more specific terms (222):
acr-2 acr-23 ahr-1 alr-1 ani-1 arl-13 asic-1 ast-1 atat-2 atg-18 bas-1 baz-2 bbs-1 bbs-2 bbs-8 bicd-1 C03A3.3 cam-1 casy-1 cat-1 cat-2 catp-8 cct-2 cct-4 ceh-100
ceh-14 ceh-18 ceh-20 ceh-21 ceh-30 ceh-31 ceh-38 ceh-39 ceh-41 ceh-43 ceh-44 ceh-48 ceh-58 ceh-74 ceh-82 ceh-88 ceh-89 cgh-1 chdp-1 che-2 che-3 cho-1 coq-8 cpb-3 dat-1
dcr-1 ddx-17 deg-3 degt-1 del-1 des-2 dip-2 dma-1 dop-1 dop-2 dop-3 dsc-1 dyc-1 dyf-11 dyf-6 eat-4 efhc-1 egl-21 egl-3 egl-36 egl-43 egl-46 egl-6 elp-1 erm-1
exc-7 exl-1 exoc-8 F08G12.1 F49H12.4 fkh-8 flp-12 flp-14 flp-20 flp-22 flp-4 flp-8 fmi-1 frm-4 frm-8 frpr-12 frpr-4 gab-1 gar-1 gcy-35 glr-4 goa-1 gpa-16 gpa-18 hlh-13
hlh-25 hmbx-1 hpo-30 hsp-4 ida-1 inpp-5K inx-12 inx-3 inx-7 kal-1 kcnl-1 kpc-1 lad-2 larp-5 lgc-12 lgc-37 lgc-53 lgc-55 lin-14 lin-29 lin-39 lin-4 lin-41 mab-5 madd-2
mapk-15 max-2 mbl-1 mec-1 mec-10 mec-17 mec-19 mec-2 mec-3 mec-4 mec-6 mec-7 mec-9 mig-10 mig-5 mir-124 mir-234 mpz-1 mtd-1 mtm-9 mtr-4 nas-3 nck-1 nhr-111 nlg-1
nlp-11 nlp-12 nlp-69 noca-2 npr-1 npr-12 npr-2 nssp-76 ocr-2 oig-8 osm-12 osm-6 osm-9 pag-3 paqr-1 pat-4 pat-6 pdf-1 pdfr-1 pezo-1 pkc-1 ptr-10 rab-10 rbm-39 rhgf-2
rsp-3 rsp-6 sax-3 sax-7 scc-1 ser-2 set-2 sprr-2 srab-12 srv-27 sulp-2 sup-26 tba-1 tba-9 tbb-4 tiam-1 tkr-1 top-1 trp-4 trpa-1 tsp-17 tub-1 twk-46 tyra-2 tyra-3
unc-115 unc-129 unc-17 unc-2 unc-32 unc-36 unc-40 unc-47 unc-53 unc-62 unc-69 unc-7 unc-73 unc-8 unc-86 unc-9 unc-97 vab-3 zag-1 zfh-2 ztf-6 zyg-8

Structure: posterior lateral ganglion
ganglion on the lateral side, in postior portion of the body, associated with posterior deirid.
Identifier: WBbt:0005465
Parent terms: is a body ganglion
Child terms with annotated genes: posterior lateral right ganglion (157); posterior lateral left ganglion (222)
